microRNA set: GO0005112 notch binding
Species: Homo sapiens
Database: miEAA, miRWalk GO mature

microRNAs (32):
- hsa-let-7b-5p
- hsa-let-7c-5p
- hsa-let-7e-5p
- hsa-miR-1-3p
- hsa-miR-10a-5p
- hsa-miR-10b-5p
- hsa-miR-124-3p
- hsa-miR-1301-3p
- hsa-miR-130b-3p
- hsa-miR-130b-5p
- hsa-miR-141-3p
- hsa-miR-148b-3p
- hsa-miR-16-5p
- hsa-miR-193b-3p
- hsa-miR-19b-3p
- hsa-miR-200c-3p
- hsa-miR-20a-5p
- hsa-miR-21-5p
- hsa-miR-2110
- hsa-miR-23b-3p
- hsa-miR-296-3p
- hsa-miR-31-5p
- hsa-miR-328-3p
- hsa-miR-335-5p
- hsa-miR-34a-5p
- hsa-miR-34b-3p
- hsa-miR-375-3p
- hsa-miR-484
- hsa-miR-524-5p
- hsa-miR-9-5p
- hsa-miR-92a-3p
- hsa-miR-98-5p
